# neuromuscular junction development

Organism: Danio rerio
Source: FishEnrichr library Phenotype GeneRIF Predicted zscore
Set type: genes predicted for the term from their co-expression with genes already linked to it

Genes (79):
- nphs1 (NPHS1 adhesion molecule, nephrin)
- npy (neuropeptide Y)
- klf2a (KLF transcription factor 2a)
- zp3 (zona pellucida glycoprotein 3)
- tshz3b (teashirt zinc finger homeobox 3b)
- mlc1 (modulator of VRAC current 1)
- cplx2a (complexin 2a)
- lef1 (lymphoid enhancer binding factor 1)
- crhb (corticotropin releasing hormone b)
- fbxo5 (F-box protein 5)
- amh (anti-Mullerian hormone)
- slc4a4a (solute carrier family 4 member 4a)
- gap43 (growth associated protein 43)
- mespaa (mesoderm posterior aa)
- draxina (dorsal inhibitory axon guidance protein a)
- lurap1 (leucine rich adaptor protein 1)
- nsmaf (neutral sphingomyelinase (N-SMase) activation associated factor)
- cacna1ab (calcium voltage-gated channel subunit alpha1 Ab)
- oxt (oxytocin)
- clstn1 (calsyntenin 1)
- kif3a (kinesin family member 3A)
- rhol (rhodopsin, like)
- kiss2 (kisspeptin 2)
- sox4b (SRY-box transcription factor 4b)
- sema3h (sema domain, immunoglobulin domain (Ig), short basic domain, secreted, (semaphorin) 3H)
- dkk3a (dickkopf WNT signaling pathway inhibitor 3a)
- gabrb2a (gamma-aminobutyric acid type A receptor subunit beta2a)
- sptan1 (spectrin alpha, non-erythrocytic 1)
- ubr3 (ubiquitin protein ligase E3 component n-recognin 3)
- trappc11 (trafficking protein particle complex subunit 11)
- en2a (engrailed homeobox 2a)
- diras1a (DIRAS family GTPase 1a)
- gna13a (G protein subunit alpha 13a)
- myod1 (myogenic differentiation 1)
- cyp17a1 (cytochrome P450 family 17 subfamily A member 1)
- smad7 (SMAD family member 7)
- mbpa (myelin basic protein a)
- pvalb7 (parvalbumin 7)
- cdx1b (caudal type homeobox 1 b)
- map1b (microtubule-associated protein 1B)
- kif1b (kinesin family member 1B)
- gja1b (gap junction protein alpha 1b)
- spns2 (SPNS lysolipid transporter 2, sphingosine-1-phosphate)
- mtbl (metallothionein-B-like)
- ppp3ca (protein phosphatase 3, catalytic subunit, alpha isozyme)
- olfm1a (olfactomedin 1a)
- gmnn (geminin DNA replication inhibitor)
- ntrk3a (neurotrophic tyrosine kinase, receptor, type 3a)
- synj1 (synaptojanin 1)
- arl6 (ARF like GTPase 6)
- nxph1 (neurexophilin 1)
- crb3a (crumbs cell polarity complex component 3a)
- cacng2a (calcium voltage-gated channel auxiliary subunit gamma 2a)
- eno2 (enolase 2)
- nkx2.2a (NK2 homeobox 2a)
- chd5 (chromodomain helicase DNA binding protein 5)
- slc17a7a (solute carrier family 17 member 7a)
- six1b (SIX homeobox 1b)
- dmxl2 (Dmx like 2)
- ccm2 (CCM2 scaffold protein)
- ruvbl2 (RuvB-like AAA ATPase 2)
- stmn4 (stathmin-like 4)
- srgap2 (SLIT-ROBO Rho GTPase activating protein 2)
- s100b (S100 calcium binding protein, beta (neural))
- ocrl (OCRL inositol polyphosphate-5-phosphatase)
- cntn1b (contactin 1b)
- slc1a2b (solute carrier family 1 member 2b)
- gphna (gephyrin a)
- glra1 (glycine receptor, alpha 1)
- scn8aa (sodium channel, voltage gated, type VIII, alpha subunit a)
- zbtb4 (zinc finger and BTB domain containing 4)
- epha4a (eph receptor A4a)
- galr2b (galanin receptor 2b)
- ccdc136b (coiled-coil domain containing 136b)
- ntn4 (netrin 4)
- fez1 (fasciculation and elongation protein zeta 1 (zygin I))
- appb (amyloid beta precursor protein b)
- mstna (myostatin a)
- ndrg4 (NDRG family member 4)
